Curated Gene Ontology annotations of one organism
Evidence codes: ISS sequence or structural similarity

mitochondrial inner membrane (cellular component, GO:0005743)
- MT-CYB (Cytochrome b): located in, ISS

Organism: Raphicerus sharpei
